Transcription factor: RGT1 (Rgt1p)
Organism: Saccharomyces cerevisiae
Source: TFLink, small- and large-scale evidence

Targets (474):
MCK1, CAB2, RIB4, THO1, RPN13, SSS1, PSK2, AAC1, TPO2, APT2, ERR2, SAD1, ATX1, RPL43B, PRY2, MSN2, ILV2, CIT2, IPP1, RPB9, PAN6, STD1, PMR1, LEU1, POR2,
RPL27A, AQY2, FUM1, MDV1, CCW14, IAH1, WTM2, YBT1, NOP10, FIT3, UME1, SNF3, ADH2, YEF3, MCA1, LDB17, RIM8, RCK1, DSK2, HMO1, UBP11, RPL29, ENO1, GNA1, TIF34,
RNR4, STM1, EMC5, GPP2, EXO1, IRC5, PSR2, AQY3, VMA2, GIS3, MCT1, SSH1, XBP1, ERV46, HHF1, SRL1, GLO4, CMP2, RPL37A, CUP1-1, PRM1, LPX1, RPS1A, TOA1, AAR2,
SHE4, ADH3, PHS1, RPS0B, CPR4, KRE1, ECM4, URA1, YOX1, SSU1, DAT1, GAT2, SMP1, TIR2, BTS1, MF(ALPHA)1, TUB2, RPS0A, BAR1, PMA1, NRD1, SRL4, HXT1, LYS9, SLY41,
TWF1, SRP40, MIF2, RHO5, TFB3, PAM17, AGA1, SPB1, RRD1, ARC35, YIF1, UCC1, ELO3, SCS7, YAH1, HMRA1, BAT2, SAM1, URA4, RPL33A, RPS6A, HXK2, HXT11, ATG16, RPS30B,
PHM7, RPL41A, TIP20, REG2, MDH2, RPL8A, VID24, VMA16, IOC4, ASC1, PLB2, RIM11, YIP4, ZEO1, PDR16, AGA2, SEC14, RPS4B, ATP18, ARN2, SKS1, API2, RRB1, MLS1, PIR1,
SMC4, MNN1, TPO1, RPS30A, PAC1, SPC2, CSR1, RIM21, CMC4, BAS1, YEH2, TY1B-OR, SCW10, RET3, ARI1, RBD2, ELP6, CAM1, HAS1, RPL3, HSP10, GPI16, YIP1, RPS27B, TIM10,
KAE1, SNA2, SAM2, RPL24B, PRO3, EPT1, DXO1, PIL1, ERG10, TUB1, TMA16, SLK19, PFK27, MRPL4, PSR1, CBR1, SEC66, PRP16, RGT2, GIC2, SRF1, MVD1, TGL3, HXT4, TDH3,
VID22, PUS7, FCF2, IMA2, YPS3, THR1, RPL35A, MRPS8, RPS26B, ALT1, RAD53, RPS10A, RPS10B, YAR1, VAM10, SWD2, COQ2, NTH2, TRM13, PHM8, DAK2, TRR1, ADR1, HXT2, NOP1,
STE24, HXT6, DIC1, FAF1, BOP3, HEK2, TSC10, LEU2, PAU6, RPL36A, MDL2, PRM9, RPL41B, ERV29, BSC4, SBH2, OXA1, ERG9, RPN4, RPS21B, TFG1, EMC3, SGA1, CTI6, PIR3,
MAS2, LYS1, CBF2, CSE1, ERR1, DPP1, RPL4B, DGA1, YIA6, STE6, RPS4A, KAR1, SVS1, SCW4, IFH1, NOP53, YLH47, CHS7, VID27, GID8, MSF1, ERP5, SKN7, HXT17, GAB1,
ERG2, EDS1, SUC2, POM33, PGS1, TUB3, EBP2, MEK1, RPS6B, RGT1, GGC1, CLN2, PTR2, TYE7, ILV6, RAS2, LPD1, TOM7, DCP2, TUB4, MIX17, SCO2, ATG12, DUG1, TSC13,
HXT12, GID7, MDY2, ICY1, MET17, IMD2, OST6, COS111, ZIP1, ELO2, STP3, ADH1, NIS1, APL5, WTM1, TAO3, PHO85, MAL32, ESF1, RPC10, GPD1, RPP0, MF(ALPHA)2, GPI2, SSA2,
TIF11, STE3, RPL42A, RPB10, SNF7, MIG1, HXK1, SND3, MATALPHA1, VRG4, CHS1, FUN26, PCK1, RPS1B, AVT3, MRP4, LDS2, DJP1, TFG2, MIG2, QDR3, RPL42B, ARF2, DIF1, ERG13,
TAF1, GDT1, MNN4, BUD22, ARE2, OAC1, MTH1, AHP1, RHB1, CYS4, UFD2, STU2, IML2, PGA2, ARB1, TY4A-H, ENO2, RTT103, ICT1, NOP8, RPL24A, IMD4, CDC19, ADH5, ALD2,
FLO11, GDH1, TIP1, DPS1, UTH1, RPE1, HXT3, CHO1, ERG3, TDH1, VTC3, CIS3, TDH2, NOP15, TAH11, RSC8, SYN8, MIG3, HMLALPHA1, RPL35B, UBA3, URA3, PRE5, ALD5, BNA5,
CDC5, PER33, NIP100, RMI1, LYS21, ETT1, RIF2, CIR2, HXT8, ORM1, RPL37B, LAP2, SFC1, ISU2, SAG1, IMA5, HRK1, BUD27, YPC1, ENV9, CYS3, AKR2, RPL27B, GAS2, BGL2,
HES1, SED1, YAP6, UPS2, TDA4, KRE6, CTS2, RPL8B, TEF4, RTS3, TOS6, OST3, RPL4A, EST2, PGA3, LRP1, PDR15, CUP1-2, APC5, HXT5, TDA1, STE2, UBC4, TEF1, TY3A-G,
ADY2, PXR1, ZUO1, GLN1, KRI1, DIG1, TY1A-OR, MFA1, HRT1, TIF3, AQR1, MAL12, UTR4, ABP140, AIM33, BAT1, MCH5, MAL11, MAL31, PMI40, PYK2, ERR3, SOL2, PGI1
